Gene set: LINC00882
Species: Homo sapiens
Database: Enrichr library lncHUB lncRNA Co-Expression
Set type: genes whose expression correlates most with the named gene across public RNA-seq samples
Resource: https://amp.pharm.mssm.edu/lnchub/

Genes (100):
ACYP2, ADAM22, ADCY2, ADGRB3, APBB1, ASTN1, ATP6V1G2, B4GAT1, BAALC, BBS2, BEND6, C3orf18, CDKL3, CLASP2, CLIP3, CNRIP1, DDX25, DNAJC18, DNER, FAM13C, FAM171B, FAM219A, FAM229B, FEZ1, FMN2,
GABARAPL2, GDI1, GNAO1, GPM6A, GPR162, GPRC5B, GRIK4, HABP4, IGIP, IQCK, KCNJ10, KIF3A, LASP1NB, LSAMP, MAGI2, MAPK8IP1, MORN4, NAP1L3, NCAM1, NDRG2, NIM1K, NKIRAS1, PCDHGA1, PCDHGA10, PCDHGA11,
PCDHGA12, PCDHGA2, PCDHGA3, PCDHGA4, PCDHGA5, PCDHGA6, PCDHGA7, PCDHGA8, PCDHGA9, PCDHGB1, PCDHGB2, PCDHGB3, PCDHGB4, PCDHGB5, PCDHGB6, PCDHGB7, PCDHGC5, PEA15, PHYHIPL, PNMA1, POMGNT2, POU6F1, PPP1R3F, PPP2R2B, RAB41,
REEP2, RND2, RUFY3, SCD5, SCHIP1, SEPTIN3, SERP2, SHISA4, SMIM45, SNN, SYT11, TCEAL2, THRA, TLCD5, TMOD2, TRIM23, TSPAN7, USP11, VAMP2, VXN, WASF3, WBP2, ZBTB47, ZNF25, ZNF843
